Abnormal Embryonic/Fetal Subventricular Zone Morphology MP:0004274
Mus musculus, Enrichr library MGI Mammalian Phenotype Level 4 2024

Set type: genes associated with a phenotype
Resource: http://www.informatics.jax.org/

Genes (29):
- Mir592 (microRNA 592)
- Foxg1 (forkhead box G1)
- Ranbp1 (RAN binding protein 1)
- Phgdh (3-phosphoglycerate dehydrogenase)
- Srrm4 (serine/arginine repetitive matrix 4)
- Wdfy3 (WD repeat and FYVE domain containing 3)
- Patz1 (POZ (BTB) and AT hook containing zinc finger 1)
- Arhgap11a (Rho GTPase activating protein 11A)
- Apaf1 (apoptotic peptidase activating factor 1)
- Shh (sonic hedgehog signaling molecule)
- Pikfyve (phosphoinositide kinase, FYVE type zinc finger containing)
- Itgb8 (integrin beta 8)
- Pax6 (paired box 6)
- Cdk5rap2 (CDK5 regulatory subunit associated protein 2)
- Frs2 (fibroblast growth factor receptor substrate 2)
- Top2b (topoisomerase (DNA) II beta)
- Robo1 (roundabout guidance receptor 1)
- Celsr3 (cadherin, EGF LAG seven-pass G-type receptor 3)
- Sox11 (SRY (sex determining region Y)-box 11)
- Eml1 (echinoderm microtubule associated protein like 1)
- Htt (huntingtin)
- Fkbp8 (FK506 binding protein 8)
- TP53BP2
- Dync1h1 (dynein cytoplasmic 1 heavy chain 1)
- Cux2 (cut-like homeobox 2)
- Adgra2 (adhesion G protein-coupled receptor A2)
- Fezf1 (Fez family zinc finger 1)
- Sptan1 (spectrin alpha, non-erythrocytic 1)
- Gatad2b (GATA zinc finger domain containing 2B)
